Organism: Dictyostelium discoideum
Source: Gene Ontology annotations
Aspect: molecular function
Evidence codes: IBA biological aspect of ancestor; IDA direct assay; IEA electronic annotation; IGI genetic interaction; IMP mutant phenotype

Genes annotated directly (12):
- carA-2 (G-protein-coupled receptor): enables, IMP (has input erkB; part of cellular response to cAMP) PMID:8670837
- gpaD (G-protein subunit alpha 4): enables, IDA (has input erkB; part of cellular response to folic acid) PMID:19765570
- carA-1 (G-protein-coupled receptor): enables, IMP (has input erkB; part of cellular response to cAMP) PMID:8670837
- lkb1: enables, IMP (has input snfA; part of cellular response to osmotic stress; part of cellular response to oxidative stress) PMID:22020250
- gefH (Ras guanine nucleotide exchange factor): enables, IDA (has input pkbA) PMID:20493808
- pdkA: enables, IDA (has input pkbA; has input pkgB; part of cellular response to cAMP) PMID:20075071; IDA (has input pkbA; has input pkgB) PMID:20200230; IEA
- pdkB: enables, IDA (has input pkgB; part of cellular response to cAMP) PMID:20075071; IEA
- pikB (phosphatidylinositol-4,5-diphosphate 3-kinase): enables, IGI with pikA (part of cellular response to cAMP) PMID:10873800
- gefA (Ras guanine nucleotide exchange factor): enables, IDA (has input pkbA) PMID:20493808
- DG1105 (armadillo-like helical domain-containing protein): enables, IDA (has input pkbA) PMID:20493808
- pikA (phosphatidylinositol-4,5-diphosphate 3-kinase): enables, IGI with pikB (part of cellular response to cAMP) PMID:10873800
- pkbA: enables, IDA (has input pakA; part of cellular response to cAMP) PMID:11389841; IDA (has input UniProtKB:Q54XY4) PMID:20493808

Genes annotated directly: enables, IBA (7):
rplp1B atg17 mobC DDB_G0283625 mobA rplP1 mobB

Further genes annotated to more specific terms (8):
cycK, fray1, cks1, DDB_G0302588, fray2, rab1A, DDB_G0275277, DDB_G0284307

GO term: protein kinase activator activity
Binds to and increases the activity of a protein kinase, an enzyme which phosphorylates a protein.
Identifier: GO:0030295
Parent terms: is a kinase activator activity; is a protein kinase regulator activity
Child terms with annotated genes: protein serine/threonine kinase activator activity (8)
